Transcription factor: ZKSCAN1 (zinc finger with KRAB and SCAN domains 1)
Species: Homo sapiens
Database: ChEA3 tissue library, upper GI
Content: genes co-expressed with the factor in samples of this tissue

Co-expressed genes (300):
ETNK1, SLC9C2, RP11-235E17.2, PTMAP1, AKAP9, RP1, HS3ST6, SF3B1, PHIP, ZBTB21, CDHR3, RABGAP1L, BLTP1, ZNF621, PHC1, CFAP73, AADAC, SLAIN2, XPA, TBX21, AFDN, DMTF1, AGR3, ADA2, CAPS,
FAM197Y9, KLRC1, CFAP43, ANKRD36, DOCK10, SERINC5, CCDC61, SLC25A36, KIF27, SLC27A5, NOXA1, ZBED5, MARVELD2, EXPH5, RP11-511H9.3, MTND2P8, ZNF454, RP4-581O6.1, RP11-318G8.2, HOXB8, RP11-163E9.1, ASXL2, SFTPD, HYDIN, CDHR4,
TET2, SLC44A3, CTC-512J14.5, NEK10, AC104076.2, DNAJB7, MARK3, VEGFA, SNTN, SON, DNAH12, ADGB, CTSS, SLC12A2, RPL21P43, EPB41L4B, DNAH9, ARHGEF7, DAPK1, AC073069.2, PABPC1P8, PABPC1P7, DNAJC19P1, RP11-820I16.2, GCNT2,
DNAI4, CFAP57, PRR22, CORO2A, KATNIP, FXYD3, CHORDC2P, MS4A8, CFAP58, SLC25A31, SYAP1, PAPOLB, RP11-109L13.1, KIDINS220, RP11-175B9.2, CTD-2287O16.1, RP11-1281K21.1, OR8B5P, ZBTB17, TMC4, RP11-624J6.2, CUBN, RP11-241F15.7, CFAP44, LRRIQ1,
RPL7AP10, EFHC1, MAGI1, VWA3A, RP11-569A2.2, ZDHHC23, METTL26, CCDC162P, CFAP206, RP5-890O15.3, LRRC4, ZNF33B, PPM1H, CIMIP1, TSPAN3, CCNG1, AC133965.1, TMEM179B, SIK2, DYNC2I1, FNDC5, VWA3B, DDHD2, KNOP1P4, WDR93,
AADACL2, PRXL2C, ARHGAP22, VWDE, DNAH10, SLC7A2, DNAAF1, RP1-199J3.5, AC093106.4, AC010646.3, DYNLT5, ERBB3, WDR19, OTUD4, CYP1A2, PLPP2, ASAH1, ZPR1P1, HMGB1P21, UGT8, RNF183, ZNG1F, CTC-287O8.1, HSD17B4, MTRNR2L13,
PTRH1, RP11-302F12.1, VNN1, CCHCR1, AC093698.1, TRIML2, SH3YL1, CFAP210, RP11-75L1.2, MUC16, TSNAXIP1, RB1CC1, TMEM232, CD164, ATM, PDE4D, FMO6P, LURAP1, PAFAH1B1, ARID1B, RP11-340E6.1, MAN1A2, TMEM190, TMEM63A, AC026348.1,
DNAI2, MORN5, TTC34, NUDT4, ALMS1P1, BCAS1, ZNF859P, HACD1, ZNF493, C1GALT1, LIN7C, HSPE1P25, NLRP12, DNAH7, LRRC10B, RP11-569D9.5, CTD-2245F17.3, AC009303.3, MANSC1, OR7E101P, CHD7, USP25, CMTM2, NSUN5P1, KATNBL1P6,
NDUFA10, SOX2, AC083875.2, RPL17P41, CA8, HNF1B, LDLRAD1, COX6CP3, AC026369.1, MAP1LC3C, KNOP1P5, AC073464.4, CFAP91, RP11-346D6.4, TMEM174, ARPIN, RP11-481N16.1, TC2N, CCDC17, RP11-444J21.2, CLCN5, BEST4, ZMIZ1, ERG28, CDK5RAP3,
SELPLG, ZBBX, DMBX1, VSIG1, RBM47, RSPH10B, RP11-21M7.2, PDCL3P4, AK7, NPM1P52, HMGB1P26, CEP290, USP50, TNPO1, CIB4, PI4K2B, DTHD1, RP11-175P19.2, RPL21P132, NAXD, DNAI1, CCDC157, ARMC3, RP11-63P12.2, LLPH,
HS2ST1, SMPD3, SLC9A7, SPEF2, ANXA13, VPS13A, RPP38, KIAA2012, TMEM59, DNAI7, SPDYE10, CILK1, MAP9, RP11-771F20.1, MLPH, C1orf210, GOLGA6L9, CES4A, APPBP2, RP11-340I6.4, PPEF1, CFAP100, TTC17, CFAP221, RPL21P2,
MKRN2OS, CSPP1, TLR5, TNNI3, TTC29, CLDN18, SNURF, CFAP47, KIAA0753, SLPI, CCDC66, RP11-777J24.1, RGS22, CLXN, NCBP3, CD46, SPAG17, CAPN9, BRPF3, RPS6P16, SLC16A10, RPSAP26, RP3-342P20.2, RP11-421N8.1, LOC102723475
